# regulation of centrosome duplication

Organism: Homo sapiens
Source: Gene Ontology annotations
Aspect: biological process
Evidence codes: IBA biological aspect of ancestor; IDA direct assay; IEA electronic annotation; IMP mutant phenotype; NAS non-traceable author statement

Any process that modulates the frequency, rate or extent of centrosome duplication. Centrosome duplication is the replication of a centrosome, a structure comprised of a pair of centrioles and peri-centriolar material from which a microtubule spindle apparatus is organized.

Genes annotated directly (25):
- CEP120 (centrosomal protein 120): involved in, IEA
- CEP131 (centrosomal protein 131): involved in, IMP PMID:22797915
- CHMP1A (charged multivesicular body protein 1A): involved in, IMP PMID:20616062
- CHMP1B (charged multivesicular body protein 1B): involved in, IMP PMID:20616062
- CHMP2A (charged multivesicular body protein 2A): involved in, IMP PMID:20616062
- CHMP2B (charged multivesicular body protein 2B): involved in, IMP PMID:20616062
- CHMP3 (charged multivesicular body protein 3): involved in, IMP PMID:20616062
- CHMP4B (charged multivesicular body protein 4B): involved in, IMP PMID:20616062
- CHMP4C (charged multivesicular body protein 4C): involved in, IMP PMID:20616062
- CHMP5 (charged multivesicular body protein 5): involved in, IMP PMID:20616062
- CHORDC1 (cysteine and histidine rich domain containing 1): involved in, IEA
- CUL1 (cullin 1): involved in, NAS PMID:29348145
- FBXL13 (F-box and leucine rich repeat protein 13): involved in, NAS PMID:29348145
- FBXW5 (F-box and WD repeat domain containing 5): involved in, IMP PMID:21725316
- GEN1 (GEN1 structure-specific endonuclease): involved in, IMP PMID:23108668; IMP PMID:23166748
- NAT10 (N-acetyltransferase 10): involved in, IDA PMID:31722219
- NPM1 (nucleophosmin 1): involved in, IBA
- PDCD6IP (programmed cell death 6 interacting protein): involved in, IMP PMID:20616062
- PKHD1 (PKHD1 ciliary IPT domain containing fibrocystin/polyductin): involved in, IMP PMID:20554582
- RAB6C (RAB6C, member RAS oncogene family): involved in, IMP PMID:20064528
- RBX1 (ring-box 1): involved in, NAS PMID:29348145
- SIRT1 (sirtuin 1): involved in, IDA PMID:31722219
- SKP1 (S-phase kinase associated protein 1): involved in, NAS PMID:29348145
- VPS4B (vacuolar protein sorting 4 homolog B): involved in, IMP (happens during mitotic cell cycle) PMID:20616062
- XRCC3 (X-ray repair cross complementing 3): involved in, IMP PMID:23108668

Complexes and other annotated entities (1):
- SCF E3 ubiquitin ligase complex, FBXL13 variant: involved in, NAS PMID:29348145

Further genes annotated to more specific terms (26):
- TRIM37 (tripartite motif containing 37)
- SASS6 (SAS-6 centriolar assembly protein)
- PPP1R35 (protein phosphatase 1 regulatory subunit 35)
- POC1B (POC1 centriolar protein B)
- C10orf90 (chromosome 10 open reading frame 90)
- PLK2 (polo like kinase 2)
- RBM14 (RNA binding motif protein 14)
- SPICE1 (spindle and centriole associated protein 1)
- CPAP (centrosome assembly and centriole elongation protein)
- CEP76 (centrosomal protein 76)
- NUP62 (nucleoporin 62)
- BRCA1 (BRCA1 DNA repair associated)
- TMEM67 (transmembrane protein 67)
- CEP295 (centrosomal protein 295)
- PLK4 (polo like kinase 4)
- KAT2A (lysine acetyltransferase 2A)
- CDK5RAP2 (CDK5 regulatory subunit associated protein 2)
- ALMS1 (ALMS1 centrosome and basal body associated protein)
- ROCK2 (Rho associated coiled-coil containing protein kinase 2)
- CEP295NL (CEP295 N-terminal like)
- STIL (STIL centriolar assembly protein)
- KAT2B (lysine acetyltransferase 2B)
- CENATAC (centrosomal AT-AC splicing factor)
- CCDC15 (coiled-coil domain containing 15)
- CCNF (cyclin F)
- SAXO6 (stabilizer of axonemal microtubules 6)

Identifier: GO:0010824
Parent terms: is a regulation of centrosome cycle
Regulates: regulates centrosome duplication
Child terms with annotated genes: positive regulation of centrosome duplication (3); negative regulation of centrosome duplication (11); regulation of centriole replication (25)
